Organism: Homo sapiens
Source: Probes & Drugs

Targets (6):
- PTPN22 (protein tyrosine phosphatase non-receptor type 22): biochemical pActivity 5.49
- DNMT1 (DNA methyltransferase 1): biochemical pActivity 5.08
- PTPN12 (protein tyrosine phosphatase non-receptor type 12): biochemical pActivity 5.62
- DUSP3 (dual specificity phosphatase 3): biochemical pActivity 5.5
- PTPN7 (protein tyrosine phosphatase non-receptor type 7): biochemical pActivity 6.33
- DUSP6 (dual specificity phosphatase 6): biochemical pActivity 4.38

Compound: ML120 Analog
